GO term: inositol-1,4,5-trisphosphate 5-phosphatase activity
Species: Gallus gallus
Database: Gene Ontology annotations
Description: Catalysis of the reaction: 1D-myo-inositol 1,4,5-trisphosphate + H2O = 1D-myo-inositol 1,4-bisphosphate + phosphate.
Identifier: GO:0052658
Parent terms: is a inositol-polyphosphate 5-phosphatase activity
Aspect: molecular function
Evidence codes: IBA biological aspect of ancestor; IEA electronic annotation

Genes annotated directly (3):
- SYNJ2 (synaptojanin 2): enables, IBA
- SYNJ1 (synaptojanin 1): enables, IBA; IEA
- INPP5B (inositol polyphosphate-5-phosphatase B): enables, IBA; IEA
